Relations of Homo sapiens SNORD61 in curated interaction databases, through Pathway Commons

SNORD61 interacts with RNA18S5 (IntAct) [PMID 27184079]; TRIM25 (BioGRID) [PMID 29117863].